# Tuberculous Pleural Effusion

Organism: Homo sapiens
Source: Harmonizome dataset DisGeNET Gene-Disease Associations
Set type: disease
Association: gene-disease associations curated from genetic association studies
Measurement: genetic association by data aggregation from genome-wide association and other genetic association studies

Genes (35):
MMP1, S100A8, CCL22, IL26, FN1, MYDGF, LTA4H, TLR4, ACE, IL1B, RHOF, IFNG, TLR2, IFNA13, CX3CR1, IFNA1, TNF, SERPINE1, NCAPG2, CXCL11, IL33, RNF34, CXCL9, MAP6, CD274,
VEGFA, IL27, IL17A, CTSG, ADA, CXCR3, CCL20, CRP, CAPN1, IL17D

Link: https://www.disgenet.org/browser/0/1/0/C2959467
